# primary ciliary dyskinesia 5

Organism: Danio rerio
Source: Alliance of Genome Resources disease annotations
Evidence codes: IEA electronic annotation

A primary ciliary dyskinesia that is characterized by autosomal recessive inheritance with early onset of a progressive decline in lung function and has material basis in homozygous mutation in the HYDIN gene on chromosome 16q22.

Associated genes (1):
- hydin (HYDIN axonemal central pair apparatus protein): implicated via orthology, IEA based on HYDIN (Hsa)

Identifier: DOID:0110617
Synonyms: CILD5; HYDIN-RELATED DISORDER; HYDIN-RELATED DISORDERS; primary ciliary dyskinesia 5 without situs inversus
Parent terms: is a primary ciliary dyskinesia
